PD230751
Homo sapiens, Probes & Drugs

Targets (6):
- KDM4E (lysine demethylase 4E): biochemical pActivity 4.85
- KMT2A (lysine methyltransferase 2A): biochemical pActivity 4.9
- MAPT (microtubule associated protein tau): biochemical pActivity 4.55
- MEN1 (menin 1): biochemical pActivity 4.9
- POLB (DNA polymerase beta): biochemical pActivity 6.25
- RORC (RAR related orphan receptor C): biochemical pActivity 4.97
